Relations of Homo sapiens KCTD17 in curated interaction databases, through Pathway Commons

KCTD17 interacts with ACAD11 (IntAct/BioGRID) [PMID 26186194, 28514442, 33961781]; ALB (IntAct) [PMID 32814053]; APBB2 (IntAct) [PMID 32814053]; AQP1 (IntAct/BioGRID/HPRD) [PMID 16189514]; ARRDC1 (IntAct/BioGRID) [PMID 26186194, 28514442, 33961781]; CASP6 (IntAct) [PMID 32814053]; CBX4 (IntAct/BioGRID) [PMID 26186194, 28514442, 33961781]; CD93 (IntAct/BioGRID) [PMID 28514442, 33961781]; CDC42BPA (IntAct/BioGRID) [PMID 26186194, 28514442, 33961781]; CDC42BPB (BioGRID) [PMID 33961781]; CDK5RAP1 (BioGRID) [PMID 26186194, 33961781]; CDK7 (BioGRID) [PMID 36042349]; CEP78 (BioGRID) [PMID 33961781]; CERK (IntAct/BioGRID) [PMID 26186194, 28514442, 33961781]; CFAP410 (IntAct/BioGRID) [PMID 26186194, 28514442]; CGGBP1 (BioGRID) [PMID 33961781]; CHAT (IntAct) [PMID 32814053]; CLSTN1 (IntAct) [PMID 32814053]; CRK (IntAct/BioGRID) [PMID 25814554]; CSNK1D (BioGRID) [PMID 26186194, 33961781]; CTC1 (IntAct/BioGRID) [PMID 26186194, 28514442, 33961781]; CTU1 (BioGRID) [PMID 33961781]; CTU2 (BioGRID) [PMID 26186194]; CUL3 (IntAct/BioGRID) [PMID 21145461, 25270598, 26334369, 28963344, 33130828, 33961781 and 3 more]; CYCS (IntAct) [PMID 32814053].
KCTD17 interacts with CYLD (BioGRID) [PMID 27591049]; DBR1 (BioGRID) [PMID 26186194]; DDRGK1 (BioGRID) [PMID 32807901]; DISC1 (IntAct/BioGRID) [PMID 29961565]; DMC1 (IntAct/BioGRID) [PMID 25416956, 25910212, 31515488]; DMWD (IntAct) [PMID 32814053]; DUSP11 (BioGRID) [PMID 26186194]; EIF1AX (BioGRID) [PMID 26186194]; EIF2AK2 (IntAct/BioGRID) [PMID 21903422]; ESR1 (BioGRID) [PMID 33731348]; FARS2 (IntAct/BioGRID) [PMID 32296183]; FBP1 (BioGRID) [PMID 32041737]; FBRS (BioGRID) [PMID 33961781]; FBXW7 (BioGRID) [PMID 36159747]; FGFR3 (IntAct) [PMID 32814053]; FKBP1A (IntAct) [PMID 32814053]; FLNA (IntAct) [PMID 32814053]; FRMD6 (IntAct/BioGRID) [PMID 26186194, 28514442]; FZR1 (BioGRID) [PMID 33306668]; GLRA2 (IntAct/BioGRID) [PMID 26186194, 28514442, 33961781]; GLRA3 (BioGRID) [PMID 33961781]; GLRX3 (BioGRID) [PMID 33961781]; GNB1 (BioGRID) [PMID 34342229]; GNB4 (BioGRID) [PMID 34342229]; GNG2 (BioGRID) [PMID 33961781].
KCTD17 interacts with GNG4 (BioGRID) [PMID 33961781]; GNG8 (BioGRID) [PMID 33961781]; GSN (IntAct) [PMID 32814053]; HIP1 (IntAct) [PMID 32814053]; HSPA2 (IntAct) [PMID 32814053]; HTRA2 (IntAct) [PMID 32814053]; HTT (IntAct) [PMID 32814053]; IRF2BPL (BioGRID) [PMID 33961781]; KAT5 (IntAct) [PMID 32814053]; KCND2 (IntAct/BioGRID) [PMID 28514442, 33961781]; KCTD2 (IntAct/BioGRID) [PMID 26186194, 28514442, 33961781, 34342229]; KCTD5 (IntAct/BioGRID) [PMID 26186194, 28514442, 33961781, 34342229]; KLHL8 (BioGRID) [PMID 33961781]; LACTB (BioGRID) [PMID 33961781]; LAMP2 (IntAct) [PMID 32814053]; LAT (IntAct/BioGRID) [PMID 32296183]; LMO3 (IntAct) [PMID 32814053]; LNX1 (IntAct/BioGRID/HPRD) [PMID 16189514, 29892012]; LRIF1 (IntAct) [PMID 32814053]; LRRC18 (IntAct/BioGRID/HPRD) [PMID 16189514]; MGAT5B (BioGRID) [PMID 32296183]; MIDN (BioGRID) [PMID 33961781]; MPLKIP (IntAct/BioGRID) [PMID 26186194, 28514442]; MTMR6 (IntAct/BioGRID) [PMID 26186194, 28514442, 33961781]; MTMR9 (IntAct/BioGRID) [PMID 26186194, 28514442, 33961781].
KCTD17 interacts with NAALADL2 (BioGRID) [PMID 26186194, 33961781]; NARF (BioGRID) [PMID 33961781]; NCK2 (IntAct/BioGRID) [PMID 32296183]; NHERF2 (BioGRID) [PMID 33961781]; NIF3L1 (IntAct/BioGRID) [PMID 16189514]; NLRP1 (BioGRID) [PMID 33961781]; NPM1 (BioGRID) [PMID 23402259]; NUDT18 (IntAct/BioGRID/HPRD) [PMID 16189514]; OPTN (IntAct/BioGRID) [PMID 21903422]; OR51E1 (IntAct/BioGRID) [PMID 32296183]; PAGE4 (BioGRID) [PMID 32698014]; PCBP3 (IntAct/BioGRID) [PMID 26186194, 28514442, 33961781]; PCGF2 (BioGRID) [PMID 33961781]; PDZK1 (BioGRID) [PMID 28514442, 33961781]; PDZK1P1 (IntAct) [PMID 28514442]; PGRMC2 (HPRD) [PMID 16189514]; PHC2 (BioGRID) [PMID 33961781]; PIP5K1A (IntAct/BioGRID) [PMID 26186194, 28514442, 33961781]; PKN1 (IntAct) [PMID 32814053]; PLCG2 (IntAct/BioGRID) [PMID 25814554]; PLD1 (IntAct/BioGRID) [PMID 26186194, 28514442, 33961781]; POLK (IntAct/BioGRID) [PMID 26186194, 28514442, 33961781]; POLR2J (BioGRID) [PMID 33961781]; POLRMT (IntAct/BioGRID) [PMID 26186194, 28514442, 33961781]; POU2F1 (BioGRID) [PMID 27465491].
KCTD17 interacts with PPIA (IntAct) [PMID 32814053]; PPIB (IntAct) [PMID 32814053]; PPP1R10 (IntAct/BioGRID) [PMID 28514442, 33961781]; PPP1R9A (IntAct/BioGRID) [PMID 26186194, 28514442, 33961781]; PRKCZ (BioGRID) [PMID 29491746]; PRPF40A (IntAct) [PMID 32814053]; PRPH (IntAct) [PMID 32814053]; PSMA1 (IntAct/BioGRID/HPRD) [PMID 16189514]; PTPN4 (IntAct/BioGRID) [PMID 26186194, 28514442, 33961781]; PXDNL (BioGRID) [PMID 33961781]; RAC1 (IntAct) [PMID 32814053]; RAN (IntAct) [PMID 32814053]; RAPGEF2 (BioGRID) [PMID 25332235]; RARA (BioGRID) [PMID 23402259]; RBCK1 (HPRD) [PMID 16189514]; RBM14 (IntAct/BioGRID) [PMID 26186194, 28514442, 33961781]; RBX1 (BioGRID) [PMID 25270598]; RECQL4 (IntAct/BioGRID) [PMID 26186194, 28514442, 33961781]; REPIN1 (IntAct/BioGRID) [PMID 26186194, 28514442, 33961781]; RGS3 (IntAct/BioGRID) [PMID 28514442, 33961781]; RIN3 (IntAct/BioGRID) [PMID 25814554]; RWDD4 (IntAct/BioGRID/HPRD) [PMID 16189514]; SETDB1 (IntAct) [PMID 32814053]; SFTPC (BioGRID) [PMID 33961781]; SH3GLB1 (IntAct) [PMID 32814053].
KCTD17 interacts with SLC1A3 (BioGRID) [PMID 33961781]; SPECC1L (BioGRID) [PMID 26186194]; SPRED1 (IntAct) [PMID 32814053]; STK16 (IntAct/BioGRID/HPRD) [PMID 16189514, 25416956, 32296183]; STN1 (BioGRID) [PMID 33961781]; SUV39H2 (IntAct/BioGRID) [PMID 23455924]; TARDBP (IntAct) [PMID 32814053]; TCHP (BioGRID) [PMID 25270598]; TERF2 (BioGRID) [PMID 33961781]; TFAM (BioGRID) [PMID 26186194]; TFAP4 (BioGRID) [PMID 33961781]; THAP9 (IntAct/BioGRID) [PMID 26186194, 28514442, 33961781]; TINF2 (IntAct/BioGRID) [PMID 21044950]; TMEM45A (BioGRID) [PMID 33961781]; TP53 (BioGRID) [PMID 25144556]; TRIM33 (BioGRID) [PMID 33961781]; TRMT2A (BioGRID) [PMID 33961781]; TUBGCP4 (BioGRID) [PMID 16189514]; TYW3 (IntAct/BioGRID) [PMID 28514442]; UBE2D1 (BioGRID) [PMID 25270598]; UBE2M (BioGRID) [PMID 28581483]; UBQLN1 (IntAct) [PMID 32814053]; UBQLN2 (BioGRID) [PMID 30442662]; UFL1 (BioGRID) [PMID 32807901]; UQCRC1 (IntAct) [PMID 32814053].
KCTD17 interacts with VRK3 (BioGRID) [PMID 28927264]; YWHAG (IntAct) [PMID 32814053]; ZMYND8 (IntAct/BioGRID) [PMID 26186194, 28514442, 33961781]; ZNF358 (BioGRID) [PMID 33961781]; ZNF57 (BioGRID) [PMID 33961781]; ZNF579 (BioGRID) [PMID 33961781]; ZNF687 (IntAct/BioGRID) [PMID 26186194, 28514442, 33961781]; ZNF696 (IntAct/BioGRID) [PMID 26186194, 28514442]; ZRANB1 (BioGRID) [PMID 35944360].